Organism: Homo sapiens
Source: DISEASES (Jensen lab), knowledge channel; confidence from 1 to 5

Genes annotated directly: confidence 4, AmyCo (6):
- CALCB (calcitonin related polypeptide beta)
- APOE (apolipoprotein E)
- APOA4 (apolipoprotein A4)
- APCS (amyloid P component, serum)
- CHGB (chromogranin B)
- CALCA (calcitonin related polypeptide alpha)

Term: ICD10:D0
